Organism: Homo sapiens
Source: Enrichr library Cancer Cell Line Encyclopedia
Set type: genes highly expressed in a cancer cell line relative to other lines
Resource: https://portals.broadinstitute.org/ccle/home

Genes (178):
AKR1E2 ANO2 AP4S1 ARIH2OS AZI2 C1orf52 C5AR1 C5orf58 CAPSL CATSPERT CCDC150 CCDC91 CDC14A CFLAR-AS1 CHRNA9 CLEC2L CMAS COPS2 COX7B2 CPA2 CRIPT CTAG2 DDX20 DENND5B DIO2
DNM1L DNTTIP2 DPH3P1 DPPA2 DR1 DUSP19 ECM2 ENO1-AS1 ERGIC2 FCAR FGFR1OP2 FLJ13224 FLJ35024 FOXE3 FOXR2 GBA3 GDAP2 GLMN GNAS-AS1 GREB1L GTF2B GTF3C3 GTPBP4 GUSBP5 H1-5
H2AC15 H2AC16 H2AC4 H3C1 H3C2 H4C2 H4C4 HDIP1 HHIPL2 HORMAD1 HSPB3 ICMT-DT INGX INTS13 JAKMIP3 KRT9 LINC-PINT LINC00473 LOC100128840 LOC100129104 LOC100147773 LOC100289361 LOC100292680 LOC100505525 LOC100505664
LOC100505729 LOC100506659 LOC100506834 LOC100506870 LOC100506895 LOC100506941 LOC100507033 LOC100507062 LOC100507162 LOC100507579 LOC100652798 LOC221442 LOC338758 LOC401233 LOC541472 LOC643783 LOC730184 LOC731223 LOC84989 LOC91948 LVRN LYRM2 MAGEA10 MAGEB2 MAGEC1
MAGEC2 MASTL MED21 MED31 METAP2 METTL6 MFN1 MRPS18C MT1M MTUS2 MYLK3 NAA11 NIF3L1 NKIRAS1 NPFFR2 NPHP1 NRAS NRG4 NSUN3 NUDCD1 OLR1 PASD1 PFDN4 PHKA1-AS1 POLR2K
POMP PRDM10-DT RAB42 RAET1E RASGRP4 RBM46 RLIG1 RPAP2 RPF1 RPPH1 RTP3 RWDD3 SAMD15 SCARNA2 SLC22A1 SLC22A13 SLC30A8 SLC39A10 SLC6A16 SMIM2-AS1 SNHG3 SNORA68 SNORA71B SNORA72 SNORA74A
SNORD8 SNX4 SPECC1 SSB STXBP3 SUSD5 SVEP1 TAF13 TAS2R14 TCHH TDRD9 TEFM TEX36 TIMP4 TMED5 TMEM170A TNNC1 TOGARAM2 TOR1AIP2 UBE2NL ULK4 URB1-DT VSTM1 WFDC21P XCR1
YARS2 ZNF283 ZNF644

Set: NCIH838 LUNG
